Organism: Aspergillus nidulans FGSC A4
Source: Gene Ontology annotations
Aspect: biological process
Evidence codes: IBA biological aspect of ancestor; IEA electronic annotation; ISS sequence or structural similarity

Genes annotated directly (8):
- dph5 (diphthine synthase): involved in, IEA; ISS
- ANIA_05178 (alcohol dehydrogenase ADH4): involved in, IEA
- cbr1: involved in, IEA; ISS
- dph3 (CSL family zinc fnger-containing protein): involved in, IEA; ISS
- ANIA_03018 (uncharacterized protein): involved in, IBA
- dph1 (2-(3-amino-3-carboxypropyl)histidine synthase DPH1): involved in, IBA; IEA; ISS
- dph4: involved in, IBA; IEA
- dph2: involved in, IBA; IEA; ISS

GO term: protein histidyl modification to diphthamide
The modification of peptidyl-histidine to 2'-(3-carboxamido-3-(trimethylammonio)propyl)-L-histidine, known as diphthamide, found in translation elongation factor EF-2. The process occurs in eukaryotes and archaea but not eubacteria.
Identifier: GO:0017183
Synonyms: peptidyl-diphthamide anabolism from peptidyl-histidine; peptidyl-diphthamide biosynthetic process from peptidyl-histidine; peptidyl-diphthamide formation from peptidyl-histidine; peptidyl-diphthamide synthesis from peptidyl-histidine
Parent terms: is a protein modification process
